# basaloid squamous cell carcinoma

Organism: Danio rerio
Source: Alliance of Genome Resources disease annotations
Evidence codes: IEA electronic annotation

A squamous cell carcinoma that has a solid, closely packed growth of cells with hyperchromatic nuclei, scant cytoplasm, small cystic spaces, and foci of necrosis. It has overlying squamous dysplasia, rare foci of overt keratinization, and/or coexistent keratinizing squamous cell carcinoma.

Associated genes (1):
- ptch1 (patched 1): implicated via orthology, IEA based on PTCH1 (Hsa)

Identifier: DOID:5522
Synonyms: Basaloid carcinoma
Parent terms: is a squamous cell carcinoma; is a basal cell carcinoma
